Organism: Homo sapiens
Source: GenCC gene-disease validity submissions

Genes (1):
- SAMD9L (sterile alpha motif domain containing 9 like): definitive (autosomal dominant, Ambry Genetics); strong (autosomal dominant, Labcorp Genetics (formerly Invitae)) PMID:19358830 PMID:27259050; supportive (autosomal dominant, Orphanet) PMID:27259050; strong (autosomal dominant, PanelApp Australia) PMID:27259050 PMID:30322869; 1 more

Disease: ataxia-pancytopenia syndrome
Identifier: MONDO:0008038
